Organism: Caenorhabditis elegans
Source: Gene Ontology annotations
Aspect: biological process
Evidence codes: IBA biological aspect of ancestor; IDA direct assay; IEA electronic annotation; IMP mutant phenotype

Genes annotated directly (7):
- cka-2 (Choline kinase A2): involved in, IEA
- ckb-2 (Choline kinase B2): involved in, IEA
- mboa-6 (Lysophospholipid acyltransferase 5): involved in, IMP PMID:18782225; IBA
- pcyt-1 (Putative choline-phosphate cytidylyltransferase;choline-phosphate cytidylyltransferase): involved in, IDA PMID:19836342; IEA
- pmt-1 (Phosphoethanolamine N-methyltransferase 1): involved in, IDA PMID:17313371; IBA
- pmt-2 (Phosphoethanolamine N-methyltransferase 2): involved in, IDA PMID:16681378; IBA
- Y18H1A.11 (choline-phosphate cytidylyltransferase): involved in, IEA

Further genes annotated to more specific terms (4):
- ckb-4 (Choline/ethanolamine kinase)
- ckb-1 (Choline kinase B1)
- ckb-3 (Putative choline kinase B3)
- cka-1 (Choline/ethanolamine kinase)

GO term: phosphatidylcholine biosynthetic process
The chemical reactions and pathways resulting in the formation of phosphatidylcholines, any of a class of glycerophospholipids in which the phosphatidyl group is esterified to the hydroxyl group of choline.
Identifier: GO:0006656
Synonyms: phosphatidylcholine anabolism; phosphatidylcholine biosynthesis; phosphatidylcholine formation; phosphatidylcholine synthesis
Parent terms: is a phosphatidylcholine metabolic process; is a glycerophospholipid biosynthetic process
Child terms with annotated genes: CDP-choline pathway (8)
